Organism: Homo sapiens
Source: ChEA3 tissue library, liver
Content: genes co-expressed with the factor in samples of this tissue

Co-expressed genes (300):
CD48 CD38 GPR65 BCORP1 SNRPCP3 IL21R RASGRP1 IKZF3 SASH3 STK4 ITGAL RP11-848P1.9 GNG2 PPP2R2B ERICH6 ARAP2 PTPN22 APOBEC3G GBP5 TRGV3 TRAF3IP3 RRN3P2 AP4B1 RP11-23J18.1 RNF166
BTG1 TRGV2 AC005255.3 YWHAEP7 SP140 SIGLEC17P SNX20 PIK3CD SIGLEC7 AC055876.1 FAM231D TOX RP11-705C15.2 CD96 ABCB1 IL16 FCMR ACAP1 PTPRC IFNAR2 CD2 LAX1 TIGIT RP11-58C22.1 PRKCH
PIK3R6 NLRC3 KLRK1 LRRC63 TRBC1 RASAL3 TPTE2P5 ROCK1 RASSF5 PARP8 NFATC3 TRAJ54 TRGV4 ANTXRLP1 KLRC4-KLRK1 CYTIP TRGV7 NKAPP1 RP11-834C11.7 ARHGAP30 STAT4 RP11-727F15.14 CCL3 RP11-206L10.8 SLAMF6
PLCL2 RP11-382B18.5 RP11-478C6.2 XXBAC-BPG181B23.6 PTPRCAP BTG1P1 TMEM247 CD101 TRBJ1-5 GIMAP6 CARINH ZCCHC18 ALOX5AP RPSAP41 FCRL3 TOMM20P2 TRGV8 PSTPIP1 RP11-686G8.1 SLAMF7 RP11-1277A3.2 KLRF1 ITK LAT2 RP11-307N16.6
CD3E AOAH EOMES PPP1R2 IGKJ2 SCIMP ADAD2 IL2RB RP11-123K3.4 IGKJ1 LCK RP3-465N24.5 RPL13AP6 RP5-1099D15.1 AC092798.2 GOLGA8M DENND2D SIGLEC10 TMC8 KIAA0040 TRGV1 SEPTIN1 GFOD1 KLRB1 AC000095.12
ARHGAP9 GLUD1P3 TRAJ53 RCSD1 PVRIG CLEC2B GPR171 ULK4P1 LINC00674 RP11-23J9.7 RP4-742C19.12 RPL38P4 BMS1P7 KRT18P7 SAMD3 PTGER4 YPEL1 CCL4 PYHIN1 CALHM6 AP002884.2 BMS1P4 PTCHD3P1 KRT73 RP11-605P22.1
CTD-2666L21.1 MICE LSP1 LRTM3 WASHC2FP CD53 SLA KLRD1 MIPEPP3 AC213203.1 AC010547.9 TRDC AC005779.2 RP11-50E11.2 ZNF705A PTGDR LRRC74BNL ARHGAP45 SIGLEC22P TEX12 RP11-763B22.3 CTD-2285G11.1 BP-2171C21.2 RP11-403I13.4 IFITM4P
SUGT1P3 LA16C-306E5.2 PFN1P3 CCPG1 AL365273.1 AC007228.8 CEP164P1 RP11-369J21.13 LMAN1L ENPP7P1 RP11-128B16.5 HCG22 CA5B FAM25A MUC22 SH2D1B HSFY2 PRPF18 RP11-403I13.9 RP11-104G3.2 PGBD4P3 DEF6 RP11-84A14.6 BMS1P21 SPINK7
CD244 RP13-210D15.4 CORO1A GLUD1P6 RP11-157L3.6 ST13P5 ST3GAL1P1 FAM238A UBE2L2 AC243587.1 HMGN2P5 CALML3 CTC-312O10.2 CCDC179 RP11-73B2.6 XX-FW81066F1.2 FAM91A1 AC018735.1 CD160 CD247 RP11-25H11.1 AC093642.5 ULK4P2 RP5-937E21.8 RP11-495P10.10
COX7BP2 MRPL35P3 TNFRSF13B RP11-475I24.9 OR6M3P NCR1 IGKJ3 SCGB1A1 ZP3RP PSMB3P2 CASP8AP2 IDS RP11-343C2.7 CLCP1 CLDN34 RP11-407P15.1 CLCA4 PZP2P H3P4 R3HDM2 TRIM26BP YTHDF3 PDE4DIPP4 RPL13P6 ZFP92
RP11-505K9.4 MATN1 RP11-15B24.3 ESRRAP2 CH17-478G19.2 RP11-353N4.5 TSSK1B HMGN2P28 RP11-741G21.1 AC007389.1 DEFB109B VPS11 RP11-885B4.2 RP11-1221G12.2 GZMA RPS21P4 OR5AK2 FAM25BP CHFR PFN1P4 PSPC1P1 LCP1 OR5BK1P FADS2B TRAC
RP11-236F9.2 RP11-508N22.9 C21orf91 RP11-697N18.3 RPS10P16 SRP54-AS1 RP11-23J9.6 RP11-342A23.1 CTD-2547E10.6 FAM91A3P API5P2 ZNF705EP HLA-DPA3 TBC1D10C RP11-10G12.2 AC073135.8 CICP6 PPP1R2P2 TMIGD2 SEC16B IGHE IDI2 AF011889.5 GPR79P NUP210P3

Transcription factor: ZNF831 (zinc finger protein 831)
